GO term: primosome complex
Species: Escherichia coli K-12
Database: Gene Ontology annotations
Description: Any of a family of protein complexes that form at the origin of replication or stalled replication forks and function in replication primer synthesis in all organisms. Early complexes initiate double-stranded DNA unwinding. The core unit consists of a replicative helicase and a primase. The helicase further unwinds the DNA and recruits the polymerase machinery. The primase synthesizes RNA primers that act as templates for complementary stand replication by the polymerase machinery. The primosome contains a number of associated proteins and protein complexes and contributes to the processes of replication initiation, lagging strand elongation, and replication restart.
Identifier: GO:1990077
Synonyms: primosome
Parent terms: is a protein-DNA complex; part of replisome
Child terms with annotated genes: core primosome complex (2); pre-primosome complex (7); DnaB-DnaC complex (2); DnaA-oriC complex (1); DnaA-DiaA complex (2); DnaA-HU complex (3)
Aspect: cellular component
Evidence codes: IDA direct assay; IEA electronic annotation; NAS non-traceable author statement

Genes annotated directly (8):
- dnaG (DNA primase): part of, NAS PMID:15749022; NAS PMID:29202195
- priA (primosomal protein N'): part of, NAS PMID:29202195; IEA
- dnaC (DNA replication protein DnaC): part of, NAS PMID:15749022; NAS PMID:29202195
- rep (ATP-dependent DNA helicase Rep): part of, NAS PMID:15749022
- dnaT (primosomal protein DnaT): part of, NAS PMID:29202195; IDA PMID:346590; IEA
- priC (primosomal replication protein N''): part of, NAS PMID:15749022; NAS PMID:29202195
- dnaB (replicative DNA helicase): part of, NAS PMID:15749022; NAS PMID:29202195
- priB (primosomal replication protein N): part of, NAS PMID:29202195; IEA

Further genes annotated to more specific terms (4):
- diaA (DnaA initiator-associating protein DiaA)
- dnaA (chromosomal replication initiator protein DnaA)
- hupA (DNA-binding protein HU-alpha)
- hupB (DNA-binding protein HU-beta)
